ADRA2B (Homo sapiens): relations recorded in curated interaction databases

ADRA2B interacts with ACKR3 (IntAct) [PMID 28862946]; EIF2B1 (BioGRID/HPRD) [PMID 9235896]; GGA1 (BioGRID) [PMID 27901063]; GGA2 (IntAct/BioGRID) [PMID 27901063]; GGA3 (BioGRID) [PMID 26811329]; GNAI2 (HPRD) [PMID 2169434]; GOLGA4 (BioGRID) [PMID 26811329]; PPP1R9B (BioGRID) [PMID 11154706]; RAB26 (IntAct) [PMID 23105096]; SH3GL1 (IntAct/DIP) [PMID 25517094]; SH3GL2 (IntAct/DIP) [PMID 25517094]; UCHL1 (BioGRID) [PMID 19477270]; YWHAZ (HPRD) [PMID 10224112].